negative regulation of interleukin-17-mediated signaling pathway
Homo sapiens, Gene Ontology annotations

Any process that stops, prevents or reduces the frequency, rate or extent of interleukin-17-mediated signaling pathway.

Identifier: GO:1903882
Synonyms: down regulation of IL-17-mediated signaling pathway; down regulation of IL-17-mediated signalling pathway; down regulation of interleukin-17-mediated signaling pathway; down regulation of interleukin-17-mediated signalling pathway; down-regulation of IL-17-mediated signaling pathway; down-regulation of IL-17-mediated signalling pathway
Parent terms: is a negative regulation of cytokine-mediated signaling pathway; is a regulation of interleukin-17-mediated signaling pathway
Regulates: negatively regulates interleukin-17-mediated signaling pathway
Aspect: biological process
Evidence codes: IDA direct assay

Genes annotated directly (2):
- MIR135A1 (microRNA 135a-1): involved in, IDA (occurs in nasopharyngeal epithelial cell) PMID:29734196
- USP25 (ubiquitin specific peptidase 25): involved in, IDA PMID:23042150
